Therapeutic Target Database, literature-reported target

Drugs by highest clinical status
Investigative: PHOSPHOGLYCOLOHYDROXAMATE (inhibitor)

Function: Catalyzes carboncarbon bond formation (or cleavage). Participate in the metabolically important pathways of gluconeogenesis and glycolysis.
Class: Carbon-carbon lyase
Synonyms: Fructose-bisphosphate aldolase; 41 kDa antigen
Gene: Malaria FBA
Target: Plasmodium Fructose-bisphosphate aldolase (Malaria FBA)
